Organism: Mus musculus
Source: TFLink, small- and large-scale evidence (part 1 of 4)

Targets (12150):
1110004F10Rik, 1700001K19Rik, 1700001O22Rik, 1700003F12Rik, 1700010B08Rik, 1700010I14Rik, 1700020N01Rik, 1700025C18Rik, 1700029H14Rik, 1700067P10Rik, 1700113H08Rik, 1810010H24Rik, 1810024B03Rik, 1810049J17Rik, 1810062G17Rik, 2010109A12Rik, 2200002D01Rik, 2210016L21Rik, 2310009B15Rik, 2310022A10Rik, 2310033P09Rik, 2310057M21Rik, 2310061I04Rik, 2410002F23Rik, 2410137M14Rik,
2610008E11Rik, 2610318N02Rik, 2700049A03Rik, 2810021J22Rik, 2810408A11Rik, 2900026A02Rik, 2900092C05Rik, 3110018I06Rik, 3110070M22Rik, 3110082J24Rik, 3300002I08Rik, 4921508M14Rik, 4930404H24Rik, 4930432M17Rik, 4930447C04Rik, 4930503L19Rik, 4930507D05Rik, 4930519G04Rik, 4930519P11Rik, 4930522L14Rik, 4930523C07Rik, 4930524J08Rik, 4930550C14Rik, 4930558K02Rik, 4930595D18Rik,
4931422A03Rik, 4933402J07Rik, 4933406P04Rik, 4933424G06Rik, 4933427D06Rik, 4933427D14Rik, 4933430I17Rik, 6430548M08Rik, 6430550D23Rik, 6820408C15Rik, 8030423J24Rik, 8030441M13Rik, 9130230L23Rik, 9230106D20Rik, 9330161L09Rik, 9430015G10Rik, 9530068E07Rik, 9830107B12Rik, 9930022D16Rik, A130051J06Rik, A130057D12Rik, A230052G05Rik, A330017A19Rik, A3galt2, A430033K04Rik,
A530016L24Rik, A630001G21Rik, A730015C16Rik, A730018C14Rik, A730049H05Rik, A730061H03Rik, A730071L15Rik, A930002H24Rik, A930004D18Rik, A930009A15Rik, AA474408, AA986860, Aaas, Aacs, Aagab, Aak1, Aamdc, Aamp, Aanat, Aars1, Aasdh, Aasdhppt, Aatf, Aatk, AB124611,
Abca1, Abca17, Abca2, Abca3, Abca4, Abca5, Abca6, Abca7, Abca8a, Abcb10, Abcb1a, Abcb4, Abcb6, Abcb8, Abcb9, Abcc1, Abcc10, Abcc12, Abcc2, Abcc3, Abcc4, Abcc5, Abcc6, Abcc8, Abcd1,
Abcd2, Abcd3, Abcd4, Abce1, Abcf1, Abcf2, Abcf3, Abcg1, Abcg2, Abcg4, Abcg8, Abhd10, Abhd11, Abhd12, Abhd12b, Abhd13, Abhd14a, Abhd14b, Abhd15, Abhd16a, Abhd17a, Abhd17b, Abhd17c, Abhd18, Abhd2,
Abhd3, Abhd4, Abhd5, Abhd6, Abhd8, Abi1, Abi2, Abi3, Abl1, Abl2, Ablim1, Ablim2, Ablim3, Abo, Abr, Abracl, Abraxas1, Abraxas2, Abt1, Abtb1, Abtb2, Abtb3, Acaa1a, Acaa2, Acaca,
Acacb, Acad10, Acad11, Acad12, Acad8, Acad9, Acadl, Acadm, Acads, Acadsb, Acan, Acap1, Acap2, Acap3, Acat1, Acbd3, Acbd4, Acbd5, Acbd6, Acbd7, Accsl, Ace, Acer1, Acer3, Ache,
Acin1, Ackr2, Ackr3, Ackr4, Acly, Aco1, Aco2, Acot1, Acot11, Acot12, Acot13, Acot7, Acot8, Acox1, Acox2, Acox3, Acoxl, Acp1, Acp2, Acp3, Acp5, Acp6, Acp7, Acr, Acrbp,
Acsbg1, Acsbg2, Acsbg3, Acsf2, Acsf3, Acsl1, Acsl3, Acsl6, Acsm2, Acsm4, Acss1, Acss2, Actb, Actc1, Acte1, Actg1, Actg2, Actl6a, Actl6b, Actl7b, Actn1, Actn4, Actr10, Actr1a, Actr1b,
Actr2, Actr3, Actr5, Actr6, Actr8, Acvr1, Acvr1b, Acvr1c, Acvr2a, Acvr2b, Acvrl1, Acy1, Acy3, Acyp1, Ada, Adad1, Adam10, Adam11, Adam15, Adam17, Adam18, Adam19, Adam32, Adam33, Adam5,
Adam9, Adamdec1, Adamts1, Adamts10, Adamts13, Adamts14, Adamts15, Adamts17, Adamts2, Adamts20, Adamts4, Adamts7, Adamts8, Adamtsl2, Adamtsl4, Adap1, Adar, Adarb1, Adat1, Adat3, Adck1, Adck2, Adck5, Adcy3, Adcy5,
Adcy6, Adcy7, Adcy9, Add1, Add2, Add3, Adgb, Adgra2, Adgrb1, Adgrb2, Adgrd1, Adgre5, Adgrf1, Adgrf3, Adgrg1, Adgrg3, Adgrg5, Adgrl1, Adgrl2, Adgrl3, Adgrv1, Adh5, Adipoq, Adipor1, Adipor2,
Adk, Adm, Adm2, Adnp, Adnp2, Ado, Adora2a, Adora2b, Adpgk, Adprhl1, Adprm, Adprs, Adra2b, Adra2c, Adrb1, Adrb2, Adrb3, Adrm1, Adsl, Adss1, Adss2, Aebp1, Aebp2, Aen, Afap1,
Afap1l1, Afap1l2, Afdn, Aff1, Aff2, Aff4, Afg1l, Afg2a, Afg3l1, Afg3l2, Afmid, Aftph, Agap1, Agap2, Agap3, Agbl1, Agbl2, Agbl3, Agbl4, Agbl5, Agfg1, Agfg2, Aggf1, Agk, Agl,
Ago1, Ago2, Ago3, Ago4, Agpat1, Agpat2, Agpat3, Agpat4, Agpat5, Agps, Agrn, Agrp, Agt, Agtpbp1, Agtrap, Ahctf1, Ahcy, Ahcyl1, Ahcyl2, Ahdc1, Ahi1, Ahnak, Ahnak2, Ahrr, Ahsa2,
Ahsg, AI606181, AI987944, Aicda, Aida, Aif1l, Aifm1, Aifm2, Aig1, Aim2, Aimp1, Aimp2, Aip, Aipl1, Aire, Airim, Ak1, Ak2, Ak3, Ak4, Ak5, Ak6, Ak7, Ak8, Ak9,
Akap1, Akap10, Akap11, Akap12, Akap13, Akap17b, Akap7, Akap8, Akap8l, Akap9, Akip1, Akirin1, Akirin2, Akna, Aknad1, Akr1a1, Akr1d1, Akr7a5, Akt1, Akt1s1, Akt2, Akt3, Aktip, Alad, Alas1,
Alcam, Aldh16a1, Aldh18a1, Aldh1a3, Aldh1l1, Aldh2, Aldh3a2, Aldh3b1, Aldh4a1, Aldh6a1, Aldh7a1, Aldh9a1, Aldoa, Aldoc, Alg1, Alg10, Alg11, Alg12, Alg14, Alg2, Alg5, Alg8, Alk, Alkbh1, Alkbh3,
Alkbh4, Alkbh5, Alkbh6, Alkbh7, Alkbh8, Allc, Alms1, Alox12, Alox5, Alox5ap, Alpi, Alpk1, Alpk2, Alpk3, Alpl, Als2, Als2cl, Alx3, Alyref, Alyref2, Ambra1, Amd1, Amdhd2, Amer2, Amfr,
Amh, Amigo1, Ammecr1l, Amn1, Amotl1, Amotl2, Ampd1, Ampd2, Ampd3, Amt, Amy1, Amz1, Amz2, Anapc10, Anapc11, Anapc13, Anapc15, Anapc15-ps, Anapc16, Anapc2, Anapc4, Anapc5, Anapc7, Ang, Ang2,
Angel1, Angel2, Angpt2, Angpt4, Angptl2, Angptl4, Ank1, Ank2, Ank3, Ankdd1a, Ankef1, Ankfy1, Ankhd1, Ankib1, Ankle1, Ankmy1, Ankmy2, Ankra2, Ankrd10, Ankrd11, Ankrd12, Ankrd13a, Ankrd13b, Ankrd13c, Ankrd16,
Ankrd17, Ankrd2, Ankrd23, Ankrd24, Ankrd26, Ankrd27, Ankrd28, Ankrd29, Ankrd33, Ankrd33b, Ankrd34a, Ankrd37, Ankrd40, Ankrd42, Ankrd44, Ankrd46, Ankrd50, Ankrd52, Ankrd54, Ankrd6, Ankrd60, Ankrd63, Ankrd65, Ankrd66, Ankrd9,
Anks1, Anks1b, Anks3, Ankub1, Ankzf1, Anln, Ano1, Ano10, Ano2, Ano3, Ano4, Ano6, Ano7, Anp32a, Anp32b, Anp32e, Anpep, Antkmt, Antxr1, Antxr2, Anxa11, Anxa2, Anxa3, Anxa4, Anxa5,
Anxa6, Anxa7, Anxa8, Aoc1, Aoc3, Aopep, Aox1, Aox2, Aox4, Ap1ar, Ap1b1, Ap1g1, Ap1g2, Ap1m1, Ap1m2, Ap1s1, Ap1s2, Ap1s3, Ap2a1, Ap2a2, Ap2b1, Ap2m1, Ap2s1, Ap3d1, Ap3m1,
Ap3m2, Ap3s1, Ap4b1, Ap4e1, Ap4m1, Ap4s1, Ap5b1, Ap5m1, Ap5s1, Ap5z1, Apaf1, Apba1, Apba2, Apba3, Apbb1, Apbb1ip, Apbb2, Apbb3, Apc, Apc2, Apeh, Apex2, Aph1a, Aph1b, Aph1c,
Api5, Apip, Aplf, Aplp1, Aplp2, Apmap, Apoa4, Apobec3, Apobec4, Apoc2, Apod, Apoe, Apoh, Apol10b, Apol6, Apol8, Apold1, Apoo, App, Appbp2, Appl1, Appl2, Aprt, Aptx, Aqp11,
Aqp4, Aqp8, Aqp9, Araf, Arap1, Arap2, Arap3, Arb2a, Arc, Arcn1, Arel1, Arf1, Arf2, Arf3, Arf4, Arf5, Arf6, Arfgap1, Arfgap2, Arfgap3, Arfgef1, Arfgef2, Arfgef3, Arfip1, Arfip2,
Arfrp1, Arg2, Arhgap1, Arhgap10, Arhgap11a, Arhgap12, Arhgap15, Arhgap17, Arhgap18, Arhgap20, Arhgap21, Arhgap22, Arhgap23, Arhgap24, Arhgap25, Arhgap26, Arhgap27, Arhgap28, Arhgap30, Arhgap31, Arhgap33, Arhgap35, Arhgap39, Arhgap4, Arhgap40,
Arhgap42, Arhgap45, Arhgap6, Arhgap8, Arhgdia, Arhgdib, Arhgdig, Arhgef1, Arhgef10, Arhgef10l, Arhgef11, Arhgef12, Arhgef15, Arhgef16, Arhgef17, Arhgef18, Arhgef19, Arhgef2, Arhgef28, Arhgef3, Arhgef33, Arhgef37, Arhgef38, Arhgef4, Arhgef40,
Arhgef5, Arhgef7, Arhgef9, Arid1a, Arid1b, Arid2, Arid3a, Arid3b, Arid4a, Arid5a, Arih1, Arih2, Ark2c, Ark2n, Arl1, Arl10, Arl13b, Arl14ep, Arl15, Arl16, Arl2, Arl2bp, Arl3, Arl4a, Arl4c,
Arl5a, Arl5b, Arl5c, Arl6, Arl6ip1, Arl6ip5, Arl6ip6, Arl8a, Arl8b, Armc1, Armc2, Armc3, Armc5, Armc6, Armc7, Armc9, Armcx3, Armh1, Armh3, Arnt, Arpc1a, Arpc1b, Arpc2, Arpc3, Arpc4,
Arpc5, Arpc5l, Arpin, Arpp19, Arpp21, Arrb2, Arrdc1, Arrdc2, Arrdc3, Arrdc4, Arrdc5, Arsa, Arsb, Arsg, Arsi, Arsk, Art1, Art3, Art5, Arv1, Arvcf, Arxes1, Arxes2, As3mt, Asah1,
Asap1, Asb1, Asb10, Asb14, Asb15, Asb2, Asb3, Asb6, Asb7, Ascc1, Ascc3, Ascl1, Ascl4, Asf1a, Asf1b, Ash1l, Ash2l, Asic3, Asl, Asnsd1, Aspg, Asph, Asphd1, Asphd2, Aspm,
Aspscr1, Asrgl1, Ass1, Aste1, Astl, Astn2, Asxl2, Asxl3, Atad1, Atad2, Atad2b, Atad3a, Atad5, Atcay, Ate1, Atf1, Atf2, Atf3, Atf4, Atf5, Atf7, Atf7ip, Atg10, Atg101, Atg12,
Atg13, Atg16l1, Atg16l2, Atg2a, Atg2b, Atg3, Atg4a, Atg4b, Atg4c, Atg4d, Atg5, Atg7, Atg9a, Atg9b, Atic, Atl1, Atl2, Atl3, Atm, Atmin, Atn1, Atosa, Atosb, Atox1, Atp10a,
Atp10d, Atp11a, Atp12a, Atp13a1, Atp13a2, Atp13a3, Atp1a1, Atp1a4, Atp1b1, Atp1b2, Atp1b3, Atp2a1, Atp2a2, Atp2a3, Atp2b1, Atp2b2, Atp2b4, Atp2c1, Atp2c2, Atp5f1b, Atp5f1c, Atp5f1d, Atp5f1e, Atp5mc1, Atp5mc2,
Atp5mc3, Atp5me, Atp5mf, Atp5mg, Atp5mj, Atp5pb, Atp5pf, Atp5po, Atp6ap1, Atp6ap1l, Atp6v0a1, Atp6v0a2, Atp6v0a4, Atp6v0c, Atp6v0d1, Atp6v0e2, Atp6v1a, Atp6v1b2, Atp6v1c1, Atp6v1d, Atp6v1e1, Atp6v1g1, Atp6v1g2, Atp6v1h, Atp7a,
Atp7b, Atp8a1, Atp8a2, Atp8b2, Atp8b3, Atp8b4, Atp9a, Atp9b, Atpaf1, Atpaf2, Atpsckmt, Atr, Atraid, Atrn, Atrnl1, Atxn1, Atxn10, Atxn1l, Atxn2, Atxn2l, Atxn7, Atxn7l1, Atxn7l2, Atxn7l3, AU040320,
AU041133, Auh, Aunip, Aup1, Aurka, Aurkaip1, Aurkb, Auts2, Aven, Avl9, Avpi1, Avpr2, AW551984, AW554918, Awat2, Axdnd1, Axin1, Axin2, Axl, AY074887, Azgp1, Azi2, Azin1, Azin2, B230217C12Rik,
B230307C23Rik, B2m, B3galnt2, B3galt4, B3galt5, B3gat1, B3gat2, B3gat3, B3glct, B3gnt2, B3gnt3, B3gnt5, B3gnt7, B3gnt8, B3gnt9, B4galnt1, B4galnt2, B4galnt3, B4galnt4, B4galt1, B4galt2, B4galt3, B4galt4, B4galt5, B4galt7,
B4gat1, B930094E09Rik, B9d1, B9d2, Baalc, Babam1, Babam2, Bacc1, Bach1, Bach2, Bad, Bag1, Bag2, Bag3, Bag4, Bag6, Bahcc1, Bahd1, Baiap2, Baiap2l1, Baiap2l2, Baiap3, Bak1, Bambi, Banf1,
Banf2, Bank1, Banp, Bap1, Bard1, Barhl1, Barhl2, Barx2, Batf, Batf2, Batf3, Bax, Baz1a, Baz1b, Baz2a, Baz2b, Bbc3, Bbip1, Bbof1, Bbs10, Bbs12, Bbs4, Bbs7, Bbs9, Bbx,
BC024139, BC024978, BC034090, BC035044, BC048562, BC049762, BC051142, BC053393, BC106179, Bcam, Bcan, Bcap29, Bcap31, Bcar3, Bcas1, Bcas2, Bcas3, Bcat1, Bccip, Bcdin3d, Bckdha, Bckdhb, Bckdk, Bcl10, Bcl11a,
Bcl2, Bcl2l1, Bcl2l10, Bcl2l11, Bcl2l12, Bcl2l15, Bcl2l2, Bcl3, Bcl6, Bcl7a, Bcl7b, Bcl7c, Bcl9, Bcl9l, Bclaf1, Bclaf3, Bco1, Bcor, Bcr, Bcs1l, Bdh1, Bdkrb1, Bdkrb2, Bdnf, Bdp1,
Bean1, Becn1, Begain, Bend4, Bend5, Bend6, Bend7, Best2, Best3, Bet1l, Bex6, Bfsp2, Bhlha15, Bhlha9, Bhlhe23, Bhlhe40, Bhlhe41, Bicc1, Bicd1, Bicd2, Bicdl1, Bicdl2, Bicra, Bicral, Bid,
Bik, Bin1, Bin2, Bin3, Birc2, Birc3, Birc5, Birc6, Bivm, Blcap, Blk, Blm, Blmh, Blnk, Bloc1s1, Bloc1s3, Bloc1s5, Bltp1, Bltp3b, Blvra, Bmal1, Bmal2, Bmf, Bmi1, Bmp2k,
Bmp3, Bmp8a, Bmpr1a, Bmpr1b, Bmpr2, Bmyc, Bnc1, Bnc2, Bnip1, Bnip3, Bnip3l, Bnip5, Bnipl, Bod1, Bod1l, Bok, Bola2, Bola3, Boll, Bop1, Bora, Borcs5, Borcs6, Borcs7, Borcs8,
Bpgm, Bpifa3, Bpifa5, Bpifb1, Bpifb4, Bpifb5, Bptf, Braf, Brap, Brat1, Brca1, Brcc3, Brd10, Brd2, Brd3, Brd4, Brd7, Brd8, Brd9, Brf1, Brf2, Bri3bp, Brinp3, Brip1, Brk1,
Brme1, Brms1l, Brox, Brpf1, Brpf3, Brsk1, Brsk2, Brwd1, Bscl2, Bsdc1, Bsg, Bsn, Bsnd, Bspry, Bst1, Bst2, Btbd1, Btbd10, Btbd19, Btbd2, Btbd6, Btbd7, Btbd8, Btbd9, Btd,
Btg1, Btg1c, Btg2, Btg3, Btg4, Btk, Btla, Btnl1, Btnl2, Btnl6, Btnl9, Btrc, Bub1b, Bud13, Bud23, Bud31, Bysl, Bzw1, Bzw2, C030005K15Rik, C130050O18Rik, C1d, C1galt1, C1qbp, C1qc,
C1ql2, C1ql4, C1qtnf1, C1qtnf6, C2, C2cd2, C2cd2l, C2cd3, C2cd5, C3, C4b, C4bp, C5ar2, C7, C730034F03Rik, C8a, C8b, C8g, Ca1, Ca11, Ca12, Ca13, Ca14, Ca2, Ca4,
Ca5a, Ca7, Cab39, Cab39l, Cabin1, Cables2, Cabp1, Cabp4, Cabp7, Cacfd1, Cacna1a, Cacna1b, Cacna1c, Cacna1d, Cacna1e, Cacna1g, Cacna1h, Cacna1i, Cacna1s, Cacna2d2, Cacnb1, Cacnb2, Cacnb3, Cacng2, Cacng3,
Cacng4, Cacng5, Cacng6, Cactin, Cacul1, Cacybp, Cad, Cadm2, Cadm4, Cage1, Calb2, Calcb, Calcoco1, Calcoco2, Cald1, Calhm2, Calhm3, Calm1, Calm2, Calm3, Calml3, Calr, Calr3, Calu, Camk1d,
Camk1g, Camk2a, Camk2b, Camk2d, Camk2g, Camk2n1, Camk2n2, Camk4, Camkk1, Camkk2, Camkmt, Camkv, Camp, Camsap1, Camsap2, Camta1, Camta2, Cand1, Cand2, Cant1, Canx, Cap1, Capn1, Capn10, Capn12,
Capn13, Capn15, Capn2, Capn5, Capn7, Capn8, Capns1, Caprin1, Caprin2, Capsl, Capstert, Capza1, Capza2, Capzb, Card11, Card14, Card19, Card6, Card9, Carhsp1, Carinh, Carm1, Carmil1, Carmil2, Carmil3,
Carnmt1, Carns1, Cars1, Cars2, Casc3, Cask, Caskin2, Casp2, Casp3, Casp4, Casp6, Casp8, Casp8ap2, Casp9, Casq1, Cass4, Castor2, Casz1, Cat, Catsper2, Catsper4, Catsperd, Catspere2, Catsperg1, Cav1,
Cbarp, Cbfa2t2, Cbfa2t3, Cbfb, Cbl, Cblb, Cblc, Cbll1, Cbln1, Cbln2, Cbln3, Cbr2, Cbr4, Cbx1, Cbx2, Cbx4, Cbx5, Cbx6, Cbx7, Cbx8, Cby1, Cby2, Cc2d1a, Cc2d1b, Cc2d2a,
Ccar1, Ccar2, Ccbe1, Ccdc102a, Ccdc106, Ccdc107, Ccdc112, Ccdc117, Ccdc12, Ccdc120, Ccdc121rt3, Ccdc122, Ccdc126, Ccdc127, Ccdc13, Ccdc134, Ccdc136, Ccdc137, Ccdc138, Ccdc14, Ccdc146, Ccdc148, Ccdc149, Ccdc15, Ccdc154,
Ccdc163, Ccdc167, Ccdc17, Ccdc170, Ccdc171, Ccdc174, Ccdc18, Ccdc181, Ccdc184, Ccdc186, Ccdc187, Ccdc190, Ccdc191, Ccdc192, Ccdc24, Ccdc27, Ccdc28a, Ccdc28b, Ccdc30, Ccdc33, Ccdc34, Ccdc38, Ccdc40, Ccdc42, Ccdc47,
Ccdc50, Ccdc57, Ccdc59, Ccdc6, Ccdc61, Ccdc63, Ccdc66, Ccdc71, Ccdc71l, Ccdc77, Ccdc78, Ccdc80, Ccdc85c, Ccdc86, Ccdc88a, Ccdc88b, Ccdc88c, Ccdc9, Ccdc92, Ccdc92b, Ccdc93, Ccdc97, Ccdc9b, Cchcr1, Cck,
Ccl1, Ccl2, Ccl22, Ccl25, Ccl26, Ccl9, Ccm2, Ccm2l, Ccn4, Ccn5, Ccn6, Ccna1, Ccna2, Ccnb1, Ccnc, Ccnd1, Ccnd3, Ccndbp1, Ccne1, Ccne2, Ccnf, Ccng1, Ccng2, Ccni, Ccnj,
Ccnjl, Ccnk, Ccnl1, Ccnl2, Ccno, Ccnt1, Ccnt2, Ccny, Ccnyl1, Ccp110, Ccpg1, Ccr4, Ccr5, Ccr6, Ccr7, Ccr9, Ccs, Ccsap, Ccser1, Ccser2, Cct3, Cct5, Cct6b, Cct7, Cct8,
Cct8l1, Ccz1, Cd109, Cd151, Cd160, Cd164, Cd164l2, Cd177, Cd180, Cd19, Cd1d1, Cd2, Cd209a, Cd22, Cd226, Cd244a, Cd248, Cd24a, Cd27, Cd276, Cd28, Cd2ap, Cd2bp2, Cd300c, Cd300lb,
Cd300lf, Cd320, Cd34, Cd36, Cd37, Cd3g, Cd4, Cd40, Cd47, Cd5, Cd55, Cd59a, Cd6, Cd63, Cd69, Cd72, Cd74, Cd79a, Cd79b, Cd81, Cd82, Cd83, Cd9, Cd93, Cd99l2,
Cda, Cdan1, Cdc123, Cdc14a, Cdc14b, Cdc16, Cdc20, Cdc20b, Cdc25a, Cdc25b, Cdc26, Cdc34, Cdc37, Cdc37l1, Cdc40, Cdc42, Cdc42bpa, Cdc42bpb, Cdc42bpg, Cdc42ep3, Cdc42ep4, Cdc42se1, Cdc42se2, Cdc45, Cdc50a,
Cdc5l, Cdc6, Cdc7, Cdc73, Cdca2, Cdca3, Cdca4, Cdca5, Cdca7, Cdca7l, Cdca8, Cdcp2, Cdh12, Cdh13, Cdh15, Cdh17, Cdh18, Cdh2, Cdh22, Cdh23, Cdh3, Cdh4, Cdh5, Cdh6, Cdh7,
Cdhr1, Cdhr2, Cdhr3, Cdhr4, Cdhr5, Cdin1, Cdip1, Cdipt, Cdiptos, Cdk1, Cdk11b, Cdk12, Cdk13, Cdk14, Cdk15, Cdk16, Cdk17, Cdk18, Cdk19, Cdk20, Cdk2ap1, Cdk2ap2, Cdk4, Cdk5, Cdk5r1,
Cdk5r2, Cdk5rap2, Cdk5rap3, Cdk6, Cdk8, Cdk9, Cdkal1, Cdkl1, Cdkl2, Cdkl3, Cdkl5, Cdkn1a, Cdkn2a, Cdkn2aip, Cdkn2c, Cdkn2d, Cdkn3, Cdnf, Cdon, Cdpf1, Cdr2, Cdr2l, Cds1, Cds2, Cdt1,
Cdv3, Cdyl, Ceacam1, Ceacam10, Ceacam15, Ceacam16, Ceacam2, Ceacam9, Cebpa, Cebpb, Cebpd, Cebpg, Cebpz, Cebpzos, Cecr2, Cela1, Celf1, Celf2, Celf3, Celf4, Celf5, Celf6, Celsr1, Celsr2, Cemip,
Cemip2, Cenatac, Cend1, Cenpa, Cenpb, Cenpf, Cenph, Cenpi, Cenpk, Cenpl, Cenpn, Cenpo, Cenpp, Cenpq, Cenps, Cenpt, Cenpu, Cenpv, Cenpx, Cep104, Cep112, Cep120, Cep126, Cep128, Cep131,
Cep135, Cep152, Cep162, Cep164, Cep170, Cep170b, Cep19, Cep192, Cep250, Cep290, Cep295, Cep295nl, Cep350, Cep41, Cep57, Cep57l1, Cep63, Cep68, Cep70, Cep72, Cep76, Cep78, Cep83, Cep85, Cep85l,
Cep89, Cep95, Cep97, Cer1, Cercam, Cerk, Cerkl, Cers1, Cers2, Cers5, Cert1, Ces1c, Ces1d, Ces2h, Ces3b, Ces4a, Cetn1, Cetn2, Cetn4, Cfap100, Cfap119, Cfap126, Cfap157, Cfap161, Cfap184,
Cfap20, Cfap206, Cfap20dc, Cfap210, Cfap221, Cfap251, Cfap263, Cfap298, Cfap299, Cfap36, Cfap410, Cfap45, Cfap46, Cfap52, Cfap53, Cfap54, Cfap57, Cfap58, Cfap61, Cfap65, Cfap69, Cfap70, Cfap77, Cfap91, Cfap97,
Cfap97d1, Cfap97d2, Cfb, Cfd, Cfdp1, Cfi, Cfl1, Cfl2, Cflar, Cggbp1, Cgn, Cgref1, Cgrrf1, Ch25h, Chac1, Chadl, Chaf1a, Chaf1b, Chchd1, Chchd10, Chchd2l2, Chchd3, Chchd4, Chchd5, Chchd6,
Chchd7, Chd1, Chd1l, Chd2, Chd3, Chd4, Chd5, Chd6, Chd7, Chd8, Chd9, Chdh, Chek2, Cherp, Chfr, Chga, Chic1, Chic2, Chid1, Chil3, Chka, Chkb, Chl1, Chmp1a, Chmp2b,
Chmp3, Chmp4b, Chmp5, Chmp6, Chmp7, Chn1, Chn2, Chordc1, Chp1, Chpf, Chpf2, Chrac1, Chrd, Chrdl2, Chrm3, Chrna1, Chrna4, Chrna9, Chrnb1, Chrne, Chst1, Chst11, Chst12, Chst15, Chst2,
Chst3, Chst4, Chst5, Chst8, Chsy1, Chtf18, Chtf8, Chtop, Chuk, Churc1, Ciao1, Ciao2a, Ciao2b, Ciao3, Ciapin1, Cib1, Cib2, Cib3, Cib4, Cibar2, Cic, Cidea, Cidec, Ciita, Cilk1,
Cimap1a, Cimap1b, Cimap1d, Cimip2a, Cimip2c, Cimip3, Cimip4, Cimip5, Cinp, Cip2a, Cipc, Cirbp, Cirsr, Cisd1, Cisd2, Cisd3, Cish, Cit, Cited2, Cited4, Ciz1, Ckap2, Ckap2l, Ckap5, Ckm,
Ckmt1, Ckmt2, Cks1b, Cks2, Clasp1, Clasrp, Clba1, Clca2, Clca4b, Clcc1, Clcf1, Clcn2, Clcn3, Clcn4, Clcn6, Clcn7, Clcnka, Clcnkb, Cldn10, Cldn11, Cldn12, Cldn13, Cldn14, Cldn15, Cldn17,
Cldn19, Cldn20, Cldn3, Cldn34c1, Cldn4, Cldn9, Cldnd1, Clec10a, Clec12a, Clec14a, Clec18a, Clec2d, Clec2m, Clec4a2, Clec4a3, Clec4f, Clec4g, Clgn, Clic1, Clic3, Clic4, Clic5, Clint1, Clip1, Clip2,
Clip3, Clk2, Clk3, Clk4, Clmn, Clmp, Cln3, Cln5, Cln6, Cln8, Clnk, Clock, Clp1, Clpb, Clpsl2, Clptm1, Clptm1l, Clpx, Clrn1, Clrn3, Clstn1, Clstn3, Clta, Cltb, Cltc,
Clu, Cluh, Clvs1, Clybl, Cmah, Cmas, Cmbl, Cmc1, Cmc2, Cmc4, Cmip, Cmpk2, Cmtm6, Cmtm7, Cmtm8, Cmtr1, Cmtr2, CN725425, Cnbd2, Cnbp, Cndp2, Cnep1r1, Cnfn, Cnga1, Cnga2,
Cnga4, Cngb1, Cnih1, Cnih2, Cnih3, Cnih4, Cnksr1, Cnksr3, Cnn1, Cnn2, Cnn3, Cnnm2, Cnnm3, Cnnm4, Cnot1, Cnot10, Cnot11, Cnot12, Cnot2, Cnot3, Cnot4, Cnot6, Cnot6l, Cnot7, Cnot8,
Cnot9, Cnp, Cnppd1, Cnpy2, Cnpy3, Cnpy4, Cnr1, Cnr2, Cnrip1, Cnst, Cntd1, Cntfr, Cntln, Cntn2, Cntn4, Cntnap1, Cntnap2, Cntnap3, Cntnap5b, Cntrl, Cntrob, Coa4, Coa5, Coa6, Coa7,
Coasy, Cobll1, Coch, Cog1, Cog2, Cog3, Cog6, Cog7, Cog8, Coil, Col10a1, Col12a1, Col13a1, Col14a1, Col15a1, Col16a1, Col18a1, Col19a1, Col23a1, Col26a1, Col27a1, Col2a1, Col4a2, Col4a3, Col5a1,
Col5a3, Col6a1, Col6a2, Col6a4, Col6a5, Col6a6, Col7a1, Col8a1, Col9a2, Colec12, Colq, Commd1, Commd10, Commd1b, Commd2, Commd3, Commd4, Commd5, Commd6, Commd7, Commd8, Commd9, Comt, Comtd1, Cop1,
Copa, Copb1, Copb2, Copg1, Copg2, Coprs, Cops2, Cops3, Cops4, Cops5, Cops6, Cops7a, Cops7b, Cops8, Cops9, Copz2, Coq10b, Coq2, Coq3, Coq4, Coq6, Coq7, Coq8a, Coq8b, Coq9,
Corin, Coro1a, Coro1b, Coro1c, Coro2a, Coro2b, Coro6, Coro7, Cotl1, Cox11, Cox14, Cox15, Cox16, Cox18, Cox19, Cox20, Cox4i1, Cox4i2, Cox5a, Cox5b, Cox5b-ps, Cox6a1, Cox6b1, Cox6b2, Cox7a1,
Cox7a2, Cox7a2l, Cox8a, Coxfa4, Coxfa4l2, Cpa1, Cpa2, Cpa3, Cpap, Cpd, Cpeb1, Cpeb2, Cpeb3, Cpeb4, Cped1, Cplane1, Cplane2, Cplx1, Cplx2, Cplx3, Cpm, Cpn1, Cpn2, Cpne1, Cpne2,
Cpne3, Cpne4, Cpne5, Cpne6, Cpne7, Cpne8, Cpne9, Cpox, Cpped1, Cpq, Cpsf1, Cpsf2, Cpsf3, Cpsf4, Cpsf6, Cpsf7, Cpt1a, Cpt1b, Cpt1c, Cpt2, Cptp, Cpvl, Cpxm1, Cpxm2, Cr1l,
Cr2, Cracd, Cracdl, Cracr2a, Cracr2b, Cradd, Cramp1, Crat, Crb1, Crb2, Crb3, Creb1, Creb3, Creb3l1, Creb3l2, Creb3l3, Creb5, Crebl2, Crebrf, Crebzf, Creg1, Creg2, Creld1, Creld2, Crem,
Crhbp, Crhr2, Crim1, Crip1, Crip2, Cript, Crispld2, Crk, Crkl, Crlf1, Crlf3, Crls1, Crmp1, Crnkl1, Crocc, Crocc2, Crot, Crppa, Crtac1, Crtam, Crtap, Crtc2, Crtc3, Cry1, Cry2,
Cryaa, Cryba2, Cryba4, Crybb2, Crybb3, Crybg1, Crybg2, Crybg3, Cryge, Crygn, Cryl1, Cryzl1, Cs, Csdc2, Csde1, Cse1l, Csf1, Csf1r, Csf2rb, Csgalnact1, Csgalnact2, Csk, Csmd2, Csn1s2a, Csnk1a1,
Csnk1e, Csnk1g1, Csnk1g2, Csnk1g3, Csnk2a1, Csnk2b, Cspg4, Cspp1, Csrnp1, Csrnp2, Csrp1, Csrp2, Cst12, Cst3, Cst7, Cstad, Cstdc2, Cstf1, Cstf2, Cstf2t, Cstf3, Ct55, Ctbp1, Ctbp2, Ctc1,
Ctcf, Ctcfl, Ctdnep1, Ctdp1, Ctdsp1, Ctdsp2, Ctdspl, Ctdspl2, Ctf2, Cth, Ctif, Ctla4, Ctnna1, Ctnna2, Ctnna3, Ctnnb1, Ctnnbip1, Ctnnbl1, Ctnnd1, Ctnnd2, Ctns, Ctps1, Ctps2, Ctr9, Cts3,
Ctsa, Ctsb, Ctsc, Ctsd, Ctse, Ctsh, Ctsj, Ctsz, Cttn, Cttnbp2, Cttnbp2nl, Ctu1, Ctu2, Ctxn3, Cubn, Cuedc1, Cuedc2, Cul1, Cul2, Cul4a, Cul5, Cul7, Cul9, Cuta, Cutc,
Cux1, Cux2, Cwc15, Cwc22, Cwc25, Cwh43, Cx3cl1, Cx3cr1, Cxadr, Cxcl12, Cxcl13, Cxcl17, Cxcr1, Cxcr4, Cxcr5, Cxcr6, Cxxc1, Cxxc4, Cxxc5, Cyb561a3, Cyb561d1, Cyb561d2, Cyb5a, Cyb5b, Cyb5d2,
Cyb5r1, Cyb5r3, Cyb5r4, Cyb5rl, Cyba, Cybc1, Cybrd1, Cyc1, Cycs, Cyfip1, Cyfip2, Cygb, Cyhr1, Cyld, Cyp11b2, Cyp1a1, Cyp1a2, Cyp1b1, Cyp27a1, Cyp2c69, Cyp2d10, Cyp2d22, Cyp2j12, Cyp2r1, Cyp2s1,
Cyp2t4, Cyp2u1, Cyp2w1, Cyp39a1, Cyp3a11, Cyp46a1, Cyp4f13, Cyp4f14, Cyp4f18, Cyp4f39, Cyp4v3, Cyp51, Cyp7b1, Cyp8b1, Cyren, Cyria, Cyrib, Cys1, Cystm1, Cyth1, Cyth2, Cyth3, Cyth4, Cytip, Cytl1,
Czib, D130043K22Rik, D130052B06Rik, D16Ertd472e, D17H6S53E, D2hgdh, D3Ertd751e, D430041D05Rik, D5Ertd579e, D630036H23Rik, D630045J12Rik, D930020B18Rik, D930048N14Rik, Dab2ip, Dact3, Dad1, Dag1, Dagla, Daglb, Dalrd3, Dand5, Dap, Dap3, Dapk1, Dapk2,
Dapk3, Dapl1, Dapp1, Dars1, Dars2, Daxx, Dazap1, Dazl, Dbf4, Dbi, Dbn1, Dbndd2, Dbnl, Dbp, Dbpht2, Dbt, Dcaf1, Dcaf10, Dcaf11, Dcaf12, Dcaf13, Dcaf17, Dcaf4, Dcaf5, Dcaf6,
Dcaf8, Dcakd, Dcbld1, Dcbld2, Dcdc2a, Dck, Dclk1, Dclk2, Dclk3, Dclre1a, Dclre1b, Dclre1c, Dcp1a, Dcp1b, Dcph1, Dcpp3, Dcst1, Dctn1, Dctn2, Dctn3, Dctn4, Dctn5, Dcun1d1, Dcun1d2, Dcun1d3,
Dcun1d4, Dcun1d5, Dcxr, Dda1, Ddah1, Ddah2, Ddb1, Ddb2, Ddc, Ddhd1, Ddhd2, Ddi2, Ddias, Ddit3, Ddit4, Ddn, Ddo, Ddost, Ddr1, Ddr2, Ddrgk1, Ddt, Ddx10, Ddx11, Ddx17,
Ddx18, Ddx19a, Ddx19b, Ddx20, Ddx23, Ddx24, Ddx27, Ddx31, Ddx39a, Ddx39b, Ddx3x, Ddx41, Ddx42, Ddx46, Ddx47, Ddx49, Ddx50, Ddx51, Ddx52, Ddx54, Ddx55, Ddx59, Deaf1, Dedd, Dedd2,
Def6, Defa21, Defa35, Defb29, Defb34, Degs1, Dek, Dele1, Dennd11, Dennd1a, Dennd1b, Dennd1c, Dennd2a, Dennd2b, Dennd2c, Dennd3, Dennd4a, Dennd4b, Dennd5a, Dennd5b, Dennd6a, Denr, Depdc1a, Depdc1b, Depdc5,
Depdc7, Depp1, Deptor, Dera, Derl1, Derl2, Derl3, Derpc, Desi1, Desi2, Det1, Deup1, Dexi, Dffa, Dffb, Dgat1, Dgat2, Dgcr2, Dgcr6, Dgkd, Dgke, Dgkg, Dgkq, Dgkz, Dglucy,
Dguok, Dhcr24, Dhcr7, Dhdds, Dhdh, Dhfr, Dhodh, Dhps, Dhrs11, Dhrs13, Dhrs3, Dhrs4, Dhrs7, Dhrs7b, Dhrs9, Dhx16, Dhx29, Dhx30, Dhx32, Dhx33, Dhx34, Dhx35, Dhx37, Dhx38, Dhx40,
Dhx58, Dhx8, Dhx9, Diablo, Diaph1, Diaph2, Diaph3, Dido1, Dimt1, Dio2, Dip2a, Dip2b, Dip2c, Dipk1a, Dipk1b, Dipk1c, Dipk2a, Diras2, Dis3, Dis3l, Dis3l2, Disp2, Dixdc1, Dkk3, Dkkl1,
Dlat, Dld, Dlec1, Dlg1, Dlg2, Dlg4, Dlgap1, Dlgap2, Dlgap3, Dlgap4, Dlgap5, Dlk1, Dlk2, Dll1, Dll4, Dlst, Dlx1, Dlx2, Dlx4, Dlx6, Dmac2, Dmac2l, Dmap1, Dmbx1, Dmc1,
Dmgdh, Dmkn, Dmpk, Dmrta2, Dmrtc2, Dmtf1, Dmtn, Dmwd, Dmxl1, Dmxl2, Dna2, Dnaaf1, Dnaaf10, Dnaaf19, Dnaaf4, Dnaaf5, Dnaaf6, Dnah1, Dnah11, Dnah17, Dnah2, Dnah6, Dnah8, Dnah9, Dnai1,
Dnai2, Dnai3, Dnai4, Dnai7, Dnaja1, Dnaja2, Dnaja3, Dnaja4, Dnajb1, Dnajb11, Dnajb12, Dnajb13, Dnajb2, Dnajb4, Dnajb5, Dnajb6, Dnajb9, Dnajc1, Dnajc10, Dnajc11, Dnajc13, Dnajc14, Dnajc16, Dnajc17, Dnajc2,
Dnajc21, Dnajc22, Dnajc24, Dnajc25, Dnajc27, Dnajc3, Dnajc30, Dnajc4, Dnajc5, Dnajc5b, Dnajc6, Dnajc7, Dnajc8, Dnal1, Dnal4, Dnali1, Dnase1, Dnase1l3, Dnase2a, Dner, Dnhd1, Dnlz, Dnm1, Dnm1l, Dnm2,
Dnm3, Dnmbp, Dnmt1, Dnmt3a, Dnmt3l, Dnpep, Dntt, Dnttip1, Dnttip2, Doc2b, Dock1, Dock10, Dock2, Dock3, Dock4, Dock6, Dock7, Dock8, Dock9, Dohh, Dok2, Dok3, Dok4, Dok5, Dolk,
Dolpp1, Donson, Dop1a, Dop1b, Dot1l, Dpagt1, Dpep2, Dpf1, Dpf2, Dph1, Dph2, Dph3, Dph5, Dpm1, Dpm2, Dpm3, Dpp10, Dpp3, Dpp4, Dpp6, Dpp7, Dpp8, Dpp9, Dpt, Dpy19l1,
Dpy19l2, Dpy19l3, Dpy19l4, Dpy30, Dpyd, Dpysl2, Dpysl5, Dr1, Drap1, Drc1, Drc10, Drc2, Drc3, Drc4, Drc5, Drc7, Drc8, Drd2, Drd4, Drg1, Drg2, Drgx, Drosha, Dsc1, Dscam,
Dscaml1, Dscc1, Dse, Dsg2, Dsn1, Dst, Dstn, Dstyk, Dtd2, Dtl, Dtna, Dtnb, Dtnbp1, Dtwd1, Dtx1, Dtx2, Dtx3, Dtx3l, Dtx4, Dtymk, Duoxa1, Dus1l, Dus2, Dus3l, Dusp1,
Dusp10, Dusp11, Dusp13, Dusp14, Dusp15, Dusp16, Dusp18, Dusp2, Dusp22, Dusp23, Dusp26, Dusp28, Dusp3, Dusp4, Dusp5, Dusp7, Dusp8, Dut, Dux, Duxf4, Dvl1, Dvl2, Dxo, Dydc1, Dym,
Dync1h1, Dync1i2, Dync1li1, Dync1li2, Dync2h1, Dync2i1, Dynll1, Dynll2, Dynlrb1, Dynlt1, Dynlt2b, Dynlt3, Dynlt4, Dyrk1a, Dyrk1b, Dyrk2, Dyrk3, Dyrk4, Dysf, Dytn, Dzank1, Dzip1l, Dzip3, E030018B13Rik, E030030I06Rik

Transcription factor: Ebf1 (early B cell factor 1)
